PD084854
Homo sapiens, Probes & Drugs

Targets (7):
- CDK1 (cyclin dependent kinase 1): biochemical pActivity 6.34
- CHEK1 (checkpoint kinase 1): biochemical pActivity 8.4
- CHEK2 (checkpoint kinase 2): biochemical pActivity 4.64
- CSNK2A1 (casein kinase 2 alpha 1): biochemical pActivity 4.38
- CSNK2A2 (casein kinase 2 alpha 2): biochemical pActivity 4.38
- CSNK2B (casein kinase 2 beta): biochemical pActivity 4.38
- SRC (SRC proto-oncogene, non-receptor tyrosine kinase): biochemical pActivity 5.62
